Set: excessive blebbing early emb WBPhenotype:0001080
Species: Caenorhabditis elegans
Database: WormEnrichr library RNAi Phenotypes WormBase 2018
Set type: genes associated with a phenotype

Genes (64):
cin-4, aspm-1, cogc-6, cpsf-2, cyb-3, mcm-6, puf-3, cdl-1, dut-1, ndc-80, K08E5.1, dli-1, T04A8.7, pri-2, knl-3, npl-4.2, rga-4, taf-5, ddx-23, rpb-11, klp-18, sds-22, pri-1, vrk-1, ctr-9,
rnr-2, ima-2, npl-4.1, rpn-9, lig-1, rpn-3, puf-11, rnr-1, mei-1, pcn-1, lin-5, mcm-5, spd-2, T24C4.5, eftu-2, pold-1, eif-4A3, pid-3, mel-28, ZK1127.5, rfc-3, rfc-1, air-1, rsa-1, npp-9,
mbk-2, rfc-4, dao-5, lrr-1, tbg-1, F33D11.10, rpa-1, ify-1, top-2, skr-1, skr-2, rga-3, spd-5, atad-3
